Gene list: organelle outer membrane
Species: Homo sapiens
Database: Harmonizome dataset GO Cellular Component Annotations 2015
Description: The outer, i.e. cytoplasm-facing in a cellular organelle, lipid bilayer of an organelle envelope. (Gene Ontology, GO_0031968)
Link: http://amigo.geneontology.org/amigo/term/GO:0031968
Set type: cellular component

Genes (141):
- MLXIP (MLX interacting protein)
- RAE1 (ribonucleic acid export 1)
- ACSL5 (acyl-CoA synthetase long chain family member 5)
- SH3GLB1 (SH3 domain containing GRB2 like, endophilin B1)
- NLRX1 (NLR family member X1)
- ACSL3 (acyl-CoA synthetase long chain family member 3)
- MTCH2 (mitochondrial carrier 2)
- MTX1 (metaxin 1)
- GHRHR (growth hormone releasing hormone receptor)
- BMF (Bcl2 modifying factor)
- HADHB (hydroxyacyl-CoA dehydrogenase trifunctional multienzyme complex subunit beta)
- MTX3 (metaxin 3)
- KASH5 (KASH domain containing 5)
- CPT1B (carnitine palmitoyltransferase 1B)
- TMEM109 (transmembrane protein 109)
- CNP (2',3'-cyclic nucleotide 3' phosphodiesterase)
- EMD (emerin)
- MCL1 (MCL1 apoptosis regulator, BCL2 family member)
- PPP1R15A (protein phosphatase 1 regulatory subunit 15A)
- MFF (mitochondrial fission factor)
- PSEN1 (presenilin 1)
- CYB5B (cytochrome b5 type B)
- SAMM50 (SAMM50 sorting and assembly machinery component)
- VAT1 (vesicle amine transport 1)
- TOMM34 (translocase of outer mitochondrial membrane 34)
- PI4KB (phosphatidylinositol 4-kinase beta)
- PGR (progesterone receptor)
- PLD6 (phospholipase D family member 6)
- MYOC (myocilin)
- MGST1 (microsomal glutathione S-transferase 1)
- MSTO1 (misato mitochondrial distribution and morphology regulator 1)
- MIEF2 (mitochondrial elongation factor 2)
- CISD2 (CDGSH iron sulfur domain 2)
- CYB5A (cytochrome b5 type A)
- BNIP3 (BCL2 interacting protein 3)
- SNCA (synuclein alpha)
- TOMM40L (translocase of outer mitochondrial membrane 40 like)
- TSPO (translocator protein)
- ASS1 (argininosuccinate synthase 1)
- MAOA (monoamine oxidase A)
- GPAT2 (glycerol-3-phosphate acyltransferase 2, mitochondrial)
- DNM1L (dynamin 1L)
- RAB11FIP5 (RAB11 family interacting protein 5)
- GPAM (glycerol-3-phosphate acyltransferase, mitochondrial)
- BAD (BCL2 associated agonist of cell death)
- HK1 (hexokinase 1)
- STING1 (stimulator of interferon response cGAMP interactor 1)
- MARCHF5 (membrane associated ring-CH-type finger 5)
- BNIP3L (BCL2 interacting protein 3 like)
- RAF1 (Raf-1 proto-oncogene, serine/threonine kinase)
- BCL2L11 (BCL2 like 11)
- CPTP (ceramide-1-phosphate transfer protein)
- AGPAT5 (1-acylglycerol-3-phosphate O-acyltransferase 5)
- ATP5MC2 (ATP synthase membrane subunit c locus 2)
- BCL2 (BCL2 apoptosis regulator)
- DAO (D-amino acid oxidase)
- MTARC1 (mitochondrial amidoxime reducing component 1)
- ITPR3 (inositol 1,4,5-trisphosphate receptor type 3)
- MIEF1 (mitochondrial elongation factor 1)
- VDAC2 (voltage dependent anion channel 2)
- CISD1 (CDGSH iron sulfur domain 1)
- GUCY2F (guanylate cyclase 2F, retinal)
- ACSL1 (acyl-CoA synthetase long chain family member 1)
- IFI27 (interferon alpha inducible protein 27)
- SLC44A1 (solute carrier family 44 member 1)
- COASY (Coenzyme A synthase)
- SIGMAR1 (sigma receptor chaperone 1)
- RSAD2 (radical S-adenosyl methionine domain containing 2)
- SNN (stannin)
- NAV3 (neuron navigator 3)
- CASP8 (caspase 8)
- SYNE3 (spectrin repeat containing nuclear envelope family member 3)
- MFN1 (mitofusin 1)
- SPATA18 (spermatogenesis associated 18)
- DDX3X (DEAD-box helicase 3 X-linked)
- RMDN3 (regulator of microtubule dynamics 3)
- ABCB6 (ATP binding cassette subfamily B member 6 (LAN blood group))
- LRRK2 (leucine rich repeat kinase 2)
- USP30 (ubiquitin specific peptidase 30)
- VAMP1 (vesicle associated membrane protein 1)
- MTOR (mechanistic target of rapamycin kinase)
- GK2 (glycerol kinase 2)
- MAOB (monoamine oxidase B)
- PGAM5 (PGAM family member 5, mitochondrial serine/threonine protein phosphatase)
- CYP27B1 (cytochrome P450 family 27 subfamily B member 1)
- SYNE1 (spectrin repeat containing nuclear envelope protein 1)
- DHCR7 (7-dehydrocholesterol reductase)
- EPHA4 (EPH receptor A4)
- MTX2 (metaxin 2)
- NXNL1 (nucleoredoxin like 1)
- SPART (spartin)
- BOK (BCL2 family apoptosis regulator BOK)
- BCL2L2 (BCL2 like 2)
- ATF2 (activating transcription factor 2)
- LTC4S (leukotriene C4 synthase)
- CPT1A (carnitine palmitoyltransferase 1A)
- BAK1 (BCL2 antagonist/killer 1)
- BCL2A1 (BCL2 related protein A1)
- CPT1C (carnitine palmitoyltransferase 1C)
- ATP5MC3 (ATP synthase membrane subunit c locus 3)
- OPA1 (OPA1 mitochondrial dynamin like GTPase)
- LETMD1 (LETM1 domain containing 1)
- PPP2R2B (protein phosphatase 2 regulatory subunit Bbeta)
- BCL2L1 (BCL2 like 1)
- ACSL4 (acyl-CoA synthetase long chain family member 4)
- SLC11A2 (solute carrier family 11 member 2)
- DMPK (DM1 protein kinase)
- LPIN1 (lipin 1)
- MYO19 (myosin XIX)
- BRI3BP (BRI3 binding protein)
- RPS6KB1 (ribosomal protein S6 kinase B1)
- HK2 (hexokinase 2)
- GIMAP5 (GTPase, IMAP family member 5)
- KMO (kynurenine 3-monooxygenase)
- SPATA19 (spermatogenesis associated 19)
- LRPPRC (leucine rich pentatricopeptide repeat containing)
- ACACB (acetyl-CoA carboxylase beta)
- PMAIP1 (phorbol-12-myristate-13-acetate-induced protein 1)
- GUCY2D (guanylate cyclase 2D, retinal)
- MFN2 (mitofusin 2)
- GK (glycerol kinase)
- SYNE2 (spectrin repeat containing nuclear envelope protein 2)
- RETSAT (retinol saturase)
- MAVS (mitochondrial antiviral signaling protein)
- BID (BH3 interacting domain death agonist)
- ACSL6 (acyl-CoA synthetase long chain family member 6)
- FUNDC1 (FUN14 domain containing 1)
- BCL2L10 (BCL2 like 10)
- AMBRA1 (autophagy and beclin 1 regulator 1)
- VDAC3 (voltage dependent anion channel 3)
- VDAC1 (voltage dependent anion channel 1)
- BAX (BCL2 associated X, apoptosis regulator)
- GJA1 (gap junction protein alpha 1)
- RNF185 (ring finger protein 185)
- ST20 (suppressor of tumorigenicity 20)
- MOAP1 (modulator of apoptosis 1)
- CYB5R3 (cytochrome b5 reductase 3)
- AIFM2 (AIF family member 2, ferroptosis suppressor)
- AKAP1 (A-kinase anchoring protein 1)
- PINK1 (PTEN induced kinase 1)
- MTARC2 (mitochondrial amidoxime reducing component 2)
